# Hemiplegia

Organism: Homo sapiens
Source: Enrichr library Jensen DISEASES
Set type: genes associated with a disease
Resource: http://diseases.jensenlab.org/

Genes (13):
AKT3 ATP1A2 ATP1A3 CACNA1A GK KANTR NR5A1 SCN1A SDSL SIX3 SNORA75 ZFP28 ZMYM2
